Relations of Homo sapiens DHX38 in curated interaction databases, through Pathway Commons

DHX38 interacts with AAR2 (BioGRID) [PMID 28515276, 28561026]; ABI1 (BioGRID) [PMID 35831314]; AKR7L (BioGRID) [PMID 33961781]; ANAPC15 (BioGRID) [PMID 33961781]; ANTXR1 (BioGRID) [PMID 34285210]; ASB12 (BioGRID) [PMID 24337577]; AURKC (IntAct/BioGRID) [PMID 26186194, 28514442]; BIRC3 (BioGRID) [PMID 30948266]; BIRC8 (BioGRID) [PMID 33961781]; BRCA1 (IntAct/BioGRID) [PMID 29656893]; BRD2 (BioGRID) [PMID 30554943]; BRD3 (BioGRID) [PMID 30554943]; BRD4 (BioGRID) [PMID 32416067]; BTRC (IntAct/BioGRID) [PMID 28514442, 33961781]; C7orf25 (IntAct) [PMID 37219487]; CBX3 (BioGRID) [PMID 34079125, 35831314]; CCNF (BioGRID) [PMID 36114006]; CD2BP2 (IntAct/BioGRID) [PMID 28514442, 28561026, 33961781, 35271311]; CDC40 (HPRD) [PMID 9524131]; CDC5L (BioGRID) [PMID 29395067]; CDK7 (BioGRID) [PMID 26186194]; CDKL5 (IntAct/BioGRID) [PMID 26186194, 28514442]; CERS6 (BioGRID) [PMID 33961781]; CHD3 (BioGRID) [PMID 28977666]; CIT (BioGRID) [PMID 31586073].
DHX38 interacts with CLTC (BioGRID) [PMID 26344197]; COBLL1 (BioGRID) [PMID 35831314]; COIL (BioGRID) [PMID 34079125]; COPA (BioGRID) [PMID 22863883]; CSNK2A1 (IntAct/BioGRID) [PMID 22113938]; CUL3 (IntAct/BioGRID) [PMID 21145461]; CUL4A (BioGRID) [PMID 35831314]; CWC27 (BioGRID) [PMID 22939629]; CYCS (BioGRID) [PMID 33961781]; CYLD (BioGRID) [PMID 27591049]; DBR1 (BioGRID) [PMID 26344197]; DDA1 (BioGRID) [PMID 37689310]; DDB1 (BioGRID) [PMID 35831314]; DDX23 (BioGRID) [PMID 34079125]; DDX39B (BioGRID) [PMID 22939629]; DDX5 (BioGRID) [PMID 22939629]; DHX16 (IntAct/BioGRID) [PMID 22365833]; DHX40 (BioGRID) [PMID 34079125]; DHX8 (BioGRID) [PMID 34079125]; DISC1 (IntAct/BioGRID) [PMID 29961565]; DUXAP10 (BioGRID) [PMID 33961781]; EAPP (BioGRID) [PMID 28561026]; EFTUD2 (BioGRID) [PMID 28515276]; EGFR (BioGRID) [PMID 28065597]; EP300 (BioGRID) [PMID 33742100].
DHX38 interacts with ESR1 (IntAct/BioGRID) [PMID 31527615]; ESR2 (BioGRID) [PMID 29509190]; EZH1 (BioGRID) [PMID 33961781]; FAM107B (BioGRID) [PMID 33961781]; FAM177A1 (IntAct/BioGRID) [PMID 26186194, 28514442]; GNL2 (BioGRID) [PMID 33961781]; GPKOW (IntAct/BioGRID) [PMID 22365833]; GPRC5D (BioGRID) [PMID 33961781]; H2BC10 (BioGRID) [PMID 34079125]; H2BC4 (BioGRID) [PMID 34079125]; H2BC6 (BioGRID) [PMID 34079125]; H2BC7 (BioGRID) [PMID 34079125]; H2BC8 (BioGRID) [PMID 34079125]; H3C1 (IntAct/BioGRID) [PMID 29568061]; H3C10 (IntAct/BioGRID) [PMID 29568061]; H3C11 (IntAct/BioGRID) [PMID 29568061]; H3C12 (IntAct/BioGRID) [PMID 29568061]; H3C2 (IntAct/BioGRID) [PMID 29568061]; H3C3 (IntAct/BioGRID) [PMID 29568061]; H3C4 (IntAct/BioGRID) [PMID 29568061]; H3C6 (IntAct/BioGRID) [PMID 29568061]; H3C7 (IntAct/BioGRID) [PMID 29568061]; H3C8 (IntAct/BioGRID) [PMID 29568061]; H4C1 (BioGRID) [PMID 30804502]; H4C11 (BioGRID) [PMID 30804502].
DHX38 interacts with H4C12 (BioGRID) [PMID 30804502]; H4C13 (BioGRID) [PMID 30804502]; H4C14 (BioGRID) [PMID 30804502]; H4C15 (BioGRID) [PMID 30804502]; H4C16 (BioGRID) [PMID 30804502]; H4C2 (BioGRID) [PMID 30804502]; H4C3 (BioGRID) [PMID 30804502]; H4C4 (BioGRID) [PMID 30804502]; H4C5 (BioGRID) [PMID 30804502]; H4C6 (BioGRID) [PMID 30804502]; H4C8 (BioGRID) [PMID 30804502]; H4C9 (BioGRID) [PMID 30804502]; HNF4A (BIND) [PMID 14988562]; HSPA5 (BioGRID) [PMID 35831314]; HSPA8 (BioGRID) [PMID 35831314]; IFI16 (BioGRID) [PMID 31665637]; IFIT1B (IntAct/BioGRID) [PMID 28514442]; JMJD6 (IntAct/BioGRID) [PMID 28514442, 33961781]; KHDRBS1 (BioGRID) [PMID 33961781]; KIF23 (BioGRID) [PMID 35831314]; LARP7 (BioGRID) [PMID 35831314]; LBH (BioGRID) [PMID 33961781]; LDLRAD4 (IntAct/BioGRID) [PMID 26186194, 28514442, 33961781]; LMNA (IntAct/BioGRID) [PMID 29568061, 34079125]; LSM2 (BioGRID) [PMID 22939629].
DHX38 interacts with MACF1 (BioGRID) [PMID 35831314]; MAPT (IntAct/BioGRID) [PMID 35063084, 36634849]; MEN1 (BioGRID) [PMID 35850772]; MFAP1 (IntAct/BioGRID) [PMID 22365833]; MOV10 (BioGRID) [PMID 22658674]; MTREX (BioGRID) [PMID 26344197]; MYC (BioGRID) [PMID 29467282, 36424410]; NAA40 (BioGRID) [PMID 33916271]; NEBL (IntAct/BioGRID) [PMID 28514442]; NR2C2 (BioGRID) [PMID 30463901]; NTRK1 (BioGRID) [PMID 25921289]; NUDCD1 (IntAct/BioGRID) [PMID 25036637, 33961781]; NUP50 (BioGRID) [PMID 34079125]; NUP93 (BioGRID) [PMID 35831314]; NXF1 (BioGRID) [PMID 22658674]; PDIA4 (IntAct/BioGRID) [PMID 30021884]; PITHD1 (BioGRID) [PMID 26344197]; PLEKHA4 (BioGRID) [PMID 31091453]; PML (BioGRID) [PMID 34795231]; POLR1G (BioGRID) [PMID 34079125]; PPP4C (IntAct/BioGRID/HPRD) [PMID 18715871, 27880917, 33961781]; PPP4R2 (IntAct/BioGRID) [PMID 28330616, 28514442, 33961781]; PPP4R3A (IntAct/BioGRID) [PMID 26496610, 33961781]; PPP4R3B (BioGRID) [PMID 33961781]; PRKCI (IntAct/BioGRID) [PMID 31980649].
DHX38 interacts with PRKDC (BioGRID) [PMID 22939629]; PRKN (BioGRID) [PMID 35509820]; PRPF8 (BioGRID) [PMID 28515276]; PSENEN (BioGRID) [PMID 33961781]; PSMA3 (BioGRID) [PMID 35831314]; PSMB8 (BioGRID) [PMID 22863883]; RANBP2 (IntAct) [PMID 37219487]; RBBP5 (BioGRID) [PMID 22939629]; RBM10 (IntAct/BioGRID) [PMID 22365833]; RBM39 (BioGRID) [PMID 28302793]; RBM8A (BioGRID) [PMID 22939629]; RIGI (BioGRID) [PMID 32513696]; RING1 (BioGRID) [PMID 35831314]; RNPS1 (IntAct/BioGRID) [PMID 17353931, 33961781]; RPS20 (BioGRID) [PMID 22939629]; RSF1 (BioGRID) [PMID 35831314]; RUSF1 (BioGRID) [PMID 33961781]; SERF2 (BioGRID) [PMID 33961781]; SHCBP1 (BioGRID) [PMID 35831314]; SHMT2 (BioGRID) [PMID 22658674]; SIRT6 (BioGRID) [PMID 34244565]; SIRT7 (BioGRID) [PMID 22586326]; SLC2A7 (BioGRID) [PMID 33961781]; SLC7A6OS (BioGRID) [PMID 28561026]; SLU7 (BioGRID) [PMID 22939629].
DHX38 interacts with SMARCA5 (BioGRID) [PMID 35831314]; SNRNP200 (BioGRID) [PMID 25849387]; SNRNP40 (IntAct/BioGRID) [PMID 26186194, 28514442, 33961781]; SNRPD3 (BioGRID) [PMID 26344197]; SNW1 (BioGRID) [PMID 22939629]; SNX27 (BioGRID) [PMID 34315543]; SRRT (BioGRID) [PMID 35831314]; SSRP1 (BioGRID) [PMID 35831314]; STAU1 (BioGRID) [PMID 30948266]; SUPT16H (BioGRID) [PMID 35831314]; SUPT5H (BioGRID) [PMID 29395067]; SYAP1 (BioGRID) [PMID 35831314]; TERF2IP (IntAct/BioGRID) [PMID 21044950, 34079125]; TGM2 (BioGRID) [PMID 35831314]; TIPARP (BioGRID) [PMID 35439318]; TMEM14B (BioGRID) [PMID 33961781]; TP53BP1 (IntAct/BioGRID) [PMID 29656893]; TRIM28 (BioGRID) [PMID 29955894]; TRIM67 (BioGRID) [PMID 36215168]; TSSC4 (BioGRID) [PMID 28561026]; U2AF1 (IntAct/BioGRID) [PMID 22365833]; USP39 (IntAct/BioGRID) [PMID 19615732]; UTRN (BioGRID) [PMID 35831314]; VIRMA (BioGRID) [PMID 29507755, 35831314]; VRK2 (BioGRID) [PMID 33961781].
DHX38 interacts with WBP4 (IntAct/BioGRID) [PMID 28838205]; WDR11 (BioGRID) [PMID 35831314]; XRCC6 (BioGRID) [PMID 30585729]; YWHAH (BioGRID) [PMID 35831314]; ZC3H13 (BioGRID) [PMID 35831314]; ZFP91 (BioGRID) [PMID 35831314]; ZHX1-C8orf76 (BioGRID) [PMID 33961781]; ZNF691 (BioGRID) [PMID 33961781]; ZNHIT2 (BioGRID) [PMID 28561026]; ZRANB1 (BioGRID) [PMID 35944360].
DHX38 is in a complex with ACIN1 (CORUM) [PMID 12226669]; ALYREF (CORUM) [PMID 11991638, 12226669]; AQR (CORUM) [PMID 11991638, 12226669]; BCAS2 (CORUM) [PMID 12226669]; BMI1 (CORUM) [PMID 15009096]; BUD13 (CORUM) [PMID 12226669]; BUD31 (CORUM) [PMID 12226669]; CACTIN (CORUM) [PMID 11991638, 12226669]; CBX3 (CORUM) [PMID 15009096]; CBX8 (CORUM) [PMID 15009096]; CD2BP2 (CORUM) [PMID 12226669]; CDC40 (CORUM) [PMID 11991638, 12226669]; CDC5L (CORUM) [PMID 11991638, 12226669]; CDK12 (CORUM) [PMID 12226669]; CENPA (CORUM) [PMID 15009096]; CENPB (CORUM) [PMID 15009096]; CENPC (CORUM) [PMID 15009096]; CENPH (CORUM) [PMID 15009096]; CENPI (CORUM) [PMID 15009096]; CENPK (CORUM) [PMID 15009096]; CENPL (CORUM) [PMID 15009096]; CENPM (CORUM) [PMID 15009096]; CENPO (CORUM) [PMID 15009096]; CENPU (CORUM) [PMID 15009096]; CFAP20 (CORUM) [PMID 12226669].
DHX38 is in a complex with CIRBP (CORUM) [PMID 12226669]; COBLL1 (CORUM) [PMID 15009096]; CPSF6 (CORUM) [PMID 12226669]; CRNKL1 (CORUM) [PMID 11991638, 12226669]; CTNNBL1 (CORUM) [PMID 12226669]; CUL4A (CORUM) [PMID 15009096]; CWC15 (CORUM) [PMID 11991638, 12226669]; CWC22 (CORUM) [PMID 11991638, 12226669]; CWC27 (CORUM) [PMID 11991638]; DDB1 (CORUM) [PMID 15009096]; DDX17 (CORUM) [PMID 12226669]; DDX23 (CORUM) [PMID 11991638, 12226669]; DDX39B (CORUM) [PMID 12226669]; DDX3X (CORUM) [PMID 12226669]; DDX41 (CORUM) [PMID 11991638, 12226669]; DDX46 (CORUM) [PMID 12226669]; DDX5 (CORUM) [PMID 11991638, 12226669]; DHX15 (CORUM) [PMID 12226669]; DHX16 (CORUM) [PMID 12226669]; DHX35 (CORUM) [PMID 11991638]; DHX8 (CORUM) [PMID 11991638, 12226669]; DHX9 (CORUM) [PMID 12226669]; DNAJC8 (CORUM) [PMID 12226669]; EFTUD2 (CORUM) [PMID 11991638, 12226669]; EIF4A3 (CORUM) [PMID 11991638, 12226669].
DHX38 is in a complex with ESS2 (CORUM) [PMID 11991638, 12226669]; FBL (CORUM) [PMID 15009096]; FRG1 (CORUM) [PMID 11991638]; GPATCH1 (CORUM) [PMID 11991638]; HNRNPA1 (CORUM) [PMID 11991638]; HNRNPA2B1 (CORUM) [PMID 11991638]; HNRNPA3 (CORUM) [PMID 11991638]; HNRNPC (CORUM) [PMID 11991638]; HNRNPF (CORUM) [PMID 11991638]; HNRNPH1 (CORUM) [PMID 11991638]; HNRNPK (CORUM) [PMID 11991638]; HNRNPM (CORUM) [PMID 11991638]; HNRNPR (CORUM) [PMID 11991638]; HNRNPU (CORUM) [PMID 11991638]; HSPA5 (CORUM) [PMID 15009096]; HSPA8 (CORUM) [PMID 15009096]; HTATSF1 (CORUM) [PMID 12226669]; IGF2BP3 (CORUM) [PMID 12226669]; IK (CORUM) [PMID 12226669]; ISY1 (CORUM) [PMID 11991638, 12226669]; KIF23 (CORUM) [PMID 15009096]; LSM2 (CORUM) [PMID 11991638, 12226669]; LSM3 (CORUM) [PMID 11991638, 12226669]; LSM4 (CORUM) [PMID 12226669]; LSM6 (CORUM) [PMID 12226669].
DHX38 is in a complex with LSM7 (CORUM) [PMID 12226669]; LUC7L3 (CORUM) [PMID 12226669]; MAGOH (CORUM) [PMID 11991638, 12226669]; MFAP1 (CORUM) [PMID 12226669]; MOV10 (CORUM) [PMID 12226669]; MTREX (CORUM) [PMID 11991638, 12226669]; NCBP1 (CORUM) [PMID 12226669]; NCBP2 (CORUM) [PMID 12226669]; NUDT21 (CORUM) [PMID 12226669]; NUP93 (CORUM) [PMID 15009096]; PABPC1 (CORUM) [PMID 11991638, 12226669]; PAXBP1 (CORUM) [PMID 12226669]; PLPPR3 (CORUM) [PMID 15009096]; PLRG1 (CORUM) [PMID 11991638, 12226669]; PNN (CORUM) [PMID 11991638]; PPIE (CORUM) [PMID 11991638, 12226669]; PPIH (CORUM) [PMID 12226669]; PPIL1 (CORUM) [PMID 11991638, 12226669]; PPIL2 (CORUM) [PMID 12226669]; PPIL3 (CORUM) [PMID 11991638, 12226669]; PPM1G (CORUM) [PMID 12226669]; PPWD1 (CORUM) [PMID 11991638, 12226669]; PRP4K (CORUM) [PMID 11991638, 12226669]; PRPF18 (CORUM) [PMID 12226669]; PRPF19 (CORUM) [PMID 11991638, 12226669].
DHX38 is in a complex with PRPF3 (CORUM) [PMID 12226669]; PRPF31 (CORUM) [PMID 12226669]; PRPF4 (CORUM) [PMID 12226669]; PRPF40A (CORUM) [PMID 12226669]; PRPF6 (CORUM) [PMID 11991638, 12226669]; PRPF8 (CORUM) [PMID 11991638, 12226669]; PUF60 (CORUM) [PMID 12226669]; RACGAP1 (CORUM) [PMID 15009096]; RALY (CORUM) [PMID 11991638]; RBM15 (CORUM) [PMID 12226669]; RBM17 (CORUM) [PMID 12226669]; RBM22 (CORUM) [PMID 11991638, 12226669]; RBM25 (CORUM) [PMID 12226669]; RBM39 (CORUM) [PMID 12226669]; RBM8A (CORUM) [PMID 11991638, 12226669]; RBMX (CORUM) [PMID 11991638]; RING1 (CORUM) [PMID 15009096]; RNF2 (CORUM) [PMID 15009096]; RNPS1 (CORUM) [PMID 12226669]; RSF1 (CORUM) [PMID 15009096]; SART1 (CORUM) [PMID 11991638, 12226669]; SF1 (CORUM) [PMID 12226669]; SF3A1 (CORUM) [PMID 11991638, 12226669]; SF3A2 (CORUM) [PMID 11991638, 12226669]; SF3A3 (CORUM) [PMID 11991638, 12226669].
DHX38 is in a complex with SF3B1 (CORUM) [PMID 11991638, 12226669]; SF3B2 (CORUM) [PMID 11991638, 12226669]; SF3B3 (CORUM) [PMID 11991638, 12226669]; SF3B4 (CORUM) [PMID 12226669]; SF3B6 (CORUM) [PMID 12226669]; SHCBP1 (CORUM) [PMID 15009096]; SLU7 (CORUM) [PMID 11991638, 12226669]; SMARCA5 (CORUM) [PMID 15009096]; SMNDC1 (CORUM) [PMID 12226669]; SMU1 (CORUM) [PMID 12226669]; SNRNP200 (CORUM) [PMID 11991638, 12226669]; SNRNP27 (CORUM) [PMID 12226669]; SNRNP40 (CORUM) [PMID 11991638, 12226669]; SNRNP70 (CORUM) [PMID 12226669]; SNRPA (CORUM) [PMID 12226669]; SNRPA1 (CORUM) [PMID 11991638, 12226669]; SNRPB (CORUM) [PMID 11991638, 12226669]; SNRPB2 (CORUM) [PMID 11991638, 12226669]; SNRPC (CORUM) [PMID 12226669]; SNRPD1 (CORUM) [PMID 11991638, 12226669]; SNRPD2 (CORUM) [PMID 11991638, 12226669]; SNRPD3 (CORUM) [PMID 11991638, 12226669]; SNRPE (CORUM) [PMID 11991638, 12226669]; SNRPF (CORUM) [PMID 11991638, 12226669]; SNRPG (CORUM) [PMID 11991638, 12226669].
DHX38 is in a complex with SNU13 (CORUM) [PMID 12226669]; SNW1 (CORUM) [PMID 11991638, 12226669]; SPEN (CORUM) [PMID 12226669]; SRRM1 (CORUM) [PMID 11991638, 12226669]; SRRM2 (CORUM) [PMID 11991638, 12226669]; SRRT (CORUM) [PMID 12226669, 15009096]; SRSF1 (CORUM) [PMID 11991638, 12226669]; SRSF11 (CORUM) [PMID 12226669]; SRSF2 (CORUM) [PMID 12226669]; SRSF3 (CORUM) [PMID 12226669]; SRSF4 (CORUM) [PMID 12226669]; SRSF5 (CORUM) [PMID 12226669]; SRSF6 (CORUM) [PMID 12226669]; SRSF7 (CORUM) [PMID 12226669]; SRSF9 (CORUM) [PMID 12226669]; SSRP1 (CORUM) [PMID 15009096]; SUPT16H (CORUM) [PMID 15009096]; SYF2 (CORUM) [PMID 11991638, 12226669]; SYNCRIP (CORUM) [PMID 11991638]; TCERG1 (CORUM) [PMID 12226669]; TFIP11 (CORUM) [PMID 11991638, 12226669]; THOC1 (CORUM) [PMID 12226669]; THOC2 (CORUM) [PMID 12226669]; THOC3 (CORUM) [PMID 12226669]; THOC5 (CORUM) [PMID 12226669].
DHX38 is in a complex with THOC6 (CORUM) [PMID 12226669]; THOC7 (CORUM) [PMID 12226669]; TRA2B (CORUM) [PMID 12226669]; TRIR (CORUM) [PMID 12226669]; TXNL4A (CORUM) [PMID 12226669]; U2AF1 (CORUM) [PMID 11991638, 12226669]; U2AF2 (CORUM) [PMID 12226669]; U2SURP (CORUM) [PMID 12226669]; USP39 (CORUM) [PMID 12226669]; VIRMA (CORUM) [PMID 12226669, 15009096]; WBP11 (CORUM) [PMID 12226669]; WDR11 (CORUM) [PMID 15009096]; WDR83 (CORUM) [PMID 11991638]; WTAP (CORUM) [PMID 12226669, 15009096]; XAB2 (CORUM) [PMID 11991638, 12226669]; ZC3H13 (CORUM) [PMID 15009096]; ZCCHC8 (CORUM) [PMID 11991638]; ZFP91 (CORUM) [PMID 15009096]; ZNF207 (CORUM) [PMID 12226669].